# Hereditary sodium channelopathy-related small fibers neuropathy

Organism: Homo sapiens
Source: Orphanet rare diseases and associated genes

A rare, genetic, peripheral neuropathy disorder due to gain-of-function mutations in voltage-gated sodium channels present in the small peripheral nerve fibers characterized by neuropathic pain of varying intensity (often beginning in the distal extermities and with a burning quality) associated with autonomic dysfunction (e.g. orthostatic dizziness, palpitations, dry eyes and mouth), abnormal quantitative sensory testing, and reduction in intraepidermal nerve ﬁber density. Large fiber functions (i.e. normal strength, tendon reflexes, and vibration sense) and nerve conduction studies are typically normal.

Associated genes (3):
- SCN11A (sodium voltage-gated channel alpha subunit 11): disease-causing germline mutation(s) (gain of function), PMID:24776970
- SCN9A (sodium voltage-gated channel alpha subunit 9): disease-causing germline mutation(s) (gain of function), PMID:21698661
- SCN10A (sodium voltage-gated channel alpha subunit 10): disease-causing germline mutation(s) (gain of function), PMID:23115331

Identifier: ORPHA:306577
Parent terms: is a Genetic peripheral neuropathy
